ACETOPHENONE
Homo sapiens, DSigDB

Evidence: text mining of abstracts

Genes named with it (2):
- AKR1B1 (aldo-keto reductase family 1 member B): PMID 22609978, 22489464, 19082766, 20803580, 24078149, 22743788
- CXCR1 (C-X-C motif chemokine receptor 1): PMID 23934300, 22168689, 21806030, 22369517, 23579420, 22847874
